# membrane coat

Organism: Candida albicans SC5314
Source: Gene Ontology annotations
Aspect: cellular component
Evidence codes: IEA electronic annotation

Any of several different proteinaceous coats that can associate with membranes. Membrane coats include those formed by clathrin plus an adaptor complex, the COPI and COPII complexes, and possibly others. They are found associated with membranes on many vesicles as well as other membrane features such as pits and perhaps tubules.

Genes annotated directly: part of, IEA (12):
APL1, APL2, APL4, APL5, APS3, CAALFM_C107590CA, CAALFM_C111800CA, CAALFM_C301720CA, CAALFM_C403560WA, SEC21, SEC26, SEC27

Further genes annotated to more specific terms (20):
CAALFM_C600430CA, APM4, CAALFM_C302080WA, CAALFM_C203410WA, ENT3, CAALFM_C200490WA, CAALFM_C701660CA, SAR1, CAALFM_C307280CA, SEC24, SEC13, ENT2, SEC23, CAALFM_CR03600CA, APM1, RET2, CAALFM_C500080CA, PGA63, CHC1, CLC1

Identifier: GO:0030117
Parent terms: is a membrane protein complex; part of cytoplasm; part of coated membrane
Child terms with annotated genes: clathrin coat (13); AP-type membrane coat adaptor complex (9); vesicle coat (27)
